Therapeutic Target Database, clinical trial target

Drugs by highest clinical status
Phase 1/2: ACHM-CNGA3; AAV-CNGA3
Investigative: L-(cis)-diltiazem (inhibitor)

Function: Visual signal transduction is mediated by a G-protein coupled cascade using cGMP as second messenger. This protein can be activated by cyclic GMP which leads to an opening of the cation channel and thereby causing a depolarization of cone photoreceptors. Induced a flickering channel gating, weakened the outward rectification in the presence of extracellular calcium, increased sensitivity for L-cis diltiazem and enhanced the cAMP efficacy of the channel when coexpressed with CNGB3 (By similarity). Essential for the generation of light-evoked electrical responses in the red-, green- and blue sensitive cones.
Synonyms: Cyclic nucleotide-gated cation channel alpha-3; Cone photoreceptor cGMP-gated channel subunit alpha; CNG3; CNG-3; CNG channel alpha-3; CNCG3
Gene: CNGA3
Target: Cyclic nucleotide-gated channel alpha-3 (CNGA3)
